Cell type: Hepatic progenitor cell, Liver
Species: Mus musculus
Database: CellMarker 2.0
Papers: Functional compensation precedes recovery of tissue mass following acute liver injury. Nature communications 2020 (PMID 33214549) | 3D hESC exosomes enriched with miR-6766-3p ameliorates liver fibrosis by attenuating activated stellate cells through targeting the TGFβRII-SMADS pathway. Journal of nanobiotechnology 2021 (PMID 34930304)
Tissue: Liver
Condition: normal

Marker genes (4):
- Pck1 (phosphoenolpyruvate carboxykinase 1, cytosolic): experiment (PMID 34930304)
- Tbx3 (T-box 3): experiment (PMID 33214549)
- Axin2 (axin 2): experiment (PMID 33214549)
- Sox9 (SRY (sex determining region Y)-box 9): experiment (PMID 33214549)
